Pathway: Alpha adrenergic receptor signaling pathway
Species: Homo sapiens
Database: PANTHER Pathway, Enrichment Map gene sets
Identifier: P00002

Genes (16):
- PRKCG (protein kinase C gamma)
- ADRA1A (adrenoceptor alpha 1A)
- PLCB4 (phospholipase C beta 4)
- PLCE1 (phospholipase C epsilon 1)
- PRKCE (protein kinase C epsilon)
- GNA11 (G protein subunit alpha 11)
- ADRA2B (adrenoceptor alpha 2B)
- PLCB3 (phospholipase C beta 3)
- PRKCD (protein kinase C delta)
- PLCB1 (phospholipase C beta 1)
- PLCB2 (phospholipase C beta 2)
- ADRA2C (adrenoceptor alpha 2C)
- ADRA2A (adrenoceptor alpha 2A)
- PRKCA (protein kinase C alpha)
- ADRA1B (adrenoceptor alpha 1B)
- ITPR1 (inositol 1,4,5-trisphosphate receptor type 1)
